Organism: Homo sapiens
Source: Harmonizome dataset TargetScan Predicted Conserved microRNA Targets
Set type: microRNA
Association: target gene-microRNA associations predicted using conserved miRNA seed sequences
Measurement: association by computational motif search

Genes (11):
- SLC4A8 (solute carrier family 4 member 8)
- BMERB1 (bMERB domain containing 1)
- GRIK2 (glutamate ionotropic receptor kainate type subunit 2)
- HUWE1 (HECT, UBA and WWE domain containing E3 ubiquitin protein ligase 1)
- KAT6B (lysine acetyltransferase 6B)
- LSAMP (limbic system associated membrane protein)
- PTGR3 (prostaglandin reductase 3)
- SOX4 (SRY-box transcription factor 4)
- STX1B (syntaxin 1B)
- ASPNAT (aspartate N-acetyltransferase)
- CLASP1 (cytoplasmic linker associated protein 1)

Gene set: hsa-miR-4304
Link: http://www.targetscan.org/cgi-bin/targetscan/vert_70/targetscan.cgi?mirg=hsa-miR-4304
